Phenotype: Chest tightness
Species: Homo sapiens
Database: Human Phenotype Ontology gene annotations
Description: An unpleasant sensation of tightness or pressure in the chest.
Identifier: HP:0031352
Synonyms: Tightness in chest; Tightness of chest
Parent terms: is a Constitutional symptom

Genes with this phenotype in their diseases (4):
- EMD (emerin): dilated cardiomyopathy 3C (OMIM:301163, 1/1)
- SOX17 (SRY-box transcription factor 17): primary pulmonary hypertension 7 (OMIM:621248, 1/5)
- DTNA (dystrobrevin alpha): left ventricular noncompaction 1 (OMIM:604169, 1/1)
- SCN4A (sodium voltage-gated channel alpha subunit 4): hypokalemic periodic paralysis, type 2 (OMIM:613345, 1/1)
